Organism: Homo sapiens
Source: KEA3, STRING library
Content: functional partners from STRING

Associated proteins (1787):
KIF19, RHEB, PTPRZ1, SGK2, RASGRF2, PIK3CD, POLQ, EEF1E1, ARRDC1, GATA3, TRIM37, MDK, DONSON, CT47A2, DNMT3B, RALB, CCT2, OTUB2, HJURP, DNAJC2, HSPA9, SPAG4, TNKS, YWHAB, POLR1B,
DIRAS1, TPTE, CRK, PPM1F, HAUS6, VEGFA, CCNB2, NODAL, HMMR, SLC1A3, HBM, WDSUB1, RHBDL3, RAP2C, TOPBP1, TUBA1C, SEC23B, ARL15, H3C1, DEK, AMBP, IGFBP1, DOK2, NCAPD2, LRIG3,
ETNK2, AKT1, ARHGAP11B, SPP1, ODC1, RFC3, PIM2, LMNB1, AEN, RANBP1, EME1, MYD88, RHNO1, RGMA, ESCO2, PIM1, CTNNAL1, ATOH8, PARD6A, IRS1, TTK, HSP90B1, INHBE, UBE2J1, KIF24,
RAP2A, CPSF3, SLC9C2, STK11, AKR1C2, DERL1, LOC102724560, MAPK3, KCND3, TLR4, PLK1, RHAG, HSPA14, KIF9, KCNG4, RUMY2, NOMO1, IGLL5, SPAG5, NHERF4, KIF2A, NME8, MAP3K6, NTF3, FOLR2,
NEK2, C1GALT1C1, TRIM23, C4orf46, LPP, PIK3C2G, ZWILCH, H3-3B, UBE2I, HASPIN, CXCR4, MTNR1B, CT47A6, NASP, STOML1, CYLD, DDIAS, H3C12, SMCHD1, EXOC4, STYXL1, UBE2C, USP5, SRCIN1, ATIC,
CTCF, RAB4A, AIFM1, ZNF414, BIRC6, ANKRD61, EFNA5, ERAS, RND2, DIAPH2, TP53, PLCB1, YARS1, PSMB2, SSX5, ATXN7L1, UHRF1, KTN1, TMEM97, PTPRF, KIF23, RNASEH2A, TTN, AQR, CCNF,
RAB14, H3C11, MMS22L, LIN9, ARHGEF16, HSPA4, ERLEC1, TTBK1, TACC3, BIRC3, SHANK2, SPNS1, H2AZ2, BMP3, PGR, H3C15, TPR, KLHDC2, NR3C2, NHERF2, GAGE12F, CCNE2, LNX1, TIMELESS, ACTG1,
DDX21, SLCO6A1, FKBP4, RHOF, PTPRD, UCKL1, PTPRN2, VCP, INS-IGF2, PLCG2, PPM1N, RPL9, RFC5, ETV4, GSTA1, ITPKB, KIFC2, POGLUT2, TICAM2, PPP5D1P, KIF14, SLC22A6, NKX2-1, DCBLD2, ZFYVE1,
RHOBTB1, SHC4, FKBP5, TRAP1, NKPD1, KIF11, RFC4, RHOH, LEFTY1, CENPN, MAGEB5, HSPH1, GATA2, HSPG2, FANCG, CDCA8, UGP2, DSCR8, SPANXN4, ITSN1, PPP3CC, CORO1C, WASL, ZBTB26, CKS1B,
BUB3, LRRC47, CT47A12, PGLS, MASTL, PARP2, RGS9, ERH, KNSTRN, GEMIN2, RAD54L, FANCB, FGL1, BTC, FKBP9, BMP15, H3-7, SLC7A1, BAG2, SKA1, GTSE1, MCM3, NEURL1B, CDC45, NR0B1,
FRS3, FZD2, REM2, NARS2, NUSAP1, PPFIA3, CHKA, PTPN11, NUDT1, STK40, PPM1E, VAV2, DYRK2, LMTK3, ZNF675, PPP2R5B, RAP1B, PLCZ1, CDK1, DOK5, BAZ2B, RPL10L, RUMY1, KIF6, AXIN2,
MAPK14, MIS18A, DNAJC6, KIF5B, UBR5, SHISA3, ATAD2B, KCNH3, G3BP1, RDX, JPT2, QPCT, TRIP6, EFNB1, RAB39A, PPP2R3B, PKLR, CHKB, TEX30, GIT2, PKMYT1, WDR76, SOS1, H3C7, HPGDS,
PHGDH, IGHV3-15, MRPL16, KIAA1614, RHOB, MSH6, EFNA3, CCNB3, NSD2, FRS2, TIPIN, PRDX1, MTHFD2, SPC24, IGF1, PLCH1, ARHGEF39, HAUS4, TRIM42, SIM1, TRIM17, FRAT2, TNXB, SH2D1B, DOK7,
TFAP2A, COL8A2, SFN, STMN2, RAB2B, ACTB, LRP8, YWHAH, TYMS, MAST1, PTPRC, ABI1, RAB39B, GDF15, PGAM1, SACK1D, SLC22A8, HNRNPAB, GSTA2, CLIP4, SNX33, NSF, TOP1, PDP2, MAGEA1,
TEAD4, H3-3A, SDSL, LSM5, PALS2, CUL3, PAICS, FCER1G, GAPDH, LDHA, UBE2T, PPP2R5E, RAD54B, SLC1A1, SHC1, PSMD14, EZH2, NRAS, TRAF7, RERGL, DUSP4, CENPS, INPP5E, ARL16, LGALS9,
SPC25, ARL11, SLC2A4, PRKAA2, RASGRP2, APOBEC3B, PKM, GRAP, PIM3, HMGA2, RAB11FIP5, KBTBD8, PRKAA1, SLC44A2, PPM1D, SH2D1A, MAP2K7, LRIG2, GDF9, MND1, ABCA5, RPS27A, KIF18B, XAGE3, MAP3K15,
HMGB3, AFAP1, PTK2, MYLK, RHOBTB2, GINS4, UBE2Z, MAST2, IRS2, MAGEB6, TBKBP1, KNL1, PLP1, ASB7, ZNF730, CCN2, TMPO, MAPK10, MPP2, CT47A1, MELK, INHBA, PRKX, NPAS1, RBM34,
TAGAP, BMX, CDCA2, PDIA5, MAPK6, RPGR, KARS1, KIF21B, HPRT1, ZNF622, CASKIN2, SLC9A1, IGHV4-38-2, CDK16, PDZD2, E2F3, ENOPH1, E2F2, ZNF680, PTTG1, MYC, KIFC1, UBE2B, E2F8, CEP128,
STK32C, RCC1, MAPK11, RGS18, STIL, GDF11, TIPARP, AKAP3, HAUS1, PTPN22, AURKA, SLC11A2, PRKACA, IGF2BP1, CENPA, FKBP6, AZI2, MBP, CDCA7, ETNK1, HSPA4L, CDKN3, PLCB4, DNMT1, SGO1,
EP300, RPAP3, TNNT1, RAC2, POTEF, KIF21A, GSTA5, ITSN2, RRAS2, SRSF3, SNRPD1, CNKSR2, IARS1, IGHV3-43D, RRAS, KDM5B, APC2, SLIT3, FBXO25, MMP9, INHBC, BRD3, WEE2, WDFY2, E2F4,
BAZ1A, RFXANK, USP1, WFDC1, LMNA, PAG1, SPNS3, USH1C, RGS21, RHOA, MIB1, LLGL2, SH3PXD2A, PPP2R3C, DCUN1D1, EIF4G2, GINS2, VAV1, PDK1, ASF1A, SHC3, SPANXN1, DDX53, AARS1, CENPO,
RMI2, PTPRH, KIF5C, GAS2L2, HSPD1, RAP1A, ARL17A, RAB11A, UBE2E3, HMGB2, ILK, RAI14, PRKACB, BANP, PLK4, PPP2CA, MRPL14, TMEM169, PPP4C, BRCA1, CDC42, RASD1, POLA1, TAF7L, GEN1,
RASA3, ARF5, PTPRT, PTPN5, DKC1, KRAS, APOH, RGS19, CORO2A, TPX2, SLC13A5, TCF19, ANLN, CCDC33, ALDH18A1, MGME1, GYS2, CRKL, BPTF, CT47A7, DOK1, UBE2N, HGS, GDF10, CD40,
MAP3K5, DPP6, HAT1, PSMC3, MZF1, GFI1, ITGB3BP, UBE2D4, KIDINS220, ZNF695, PTPRU, BMP8B, RASD2, LRGUK, PPP1R16B, SMOX, RAC3, ABI3, SPATA18, DIRAS3, CASK, PPP1R16A, CENPE, PTPN9, MAGEB4,
MCIDAS, SIM2, PHB2, EIF4EBP2, GAS2L3, FOXA2, CEACAM5, JUP, TCP1, PCLAF, RGS13, H3C14, GAK, LSM4, CIP2A, ACTL6A, DUSP14, NUP205, H2AC17, RHOG, CASP3, RGS3, PIK3CA, SPANXN3, CDC34,
HIPK4, WRN, FOXD1, BAG5, CUL4B, EGFR, MAGEA10, SPANXN2, RBBP7, EGFLAM, PLK3, P4HB, PLEKHF1, H3C3, RBL2, MYRF, YEATS4, ALB, TFDP1, WEE1, RGS4, ASPM, CDC25A, CHTF18, MAPK1,
PATJ, STC2, ALG11, ATAD2, TOP2B, TSSK1B, BAZ2A, ELP1, RMI1, CORO6, PSMD1, PAK5, AGRN, SLC13A1, UBE2S, UAP1, ANXA5, TRRAP, PTPN20, ANKEF1, ARHGEF15, PPM1A, MBNL3, PKP3, AMH,
PSMA6, CBLC, PPM1L, LMNB2, UBE2G1, TRIB1, MCM6, ARL4C, NUP37, GOPC, TRIB3, MPHOSPH9, RHOV, STXBP5, PPTC7, RBL1, CORO1A, TRIO, FAM216A, FANCD2, SMC2, NUP93, TGFB3, ANKRD45, RRM2B,
FNTB, ALG1, CCNB1, OTC, NUP155, RGS1, SCN4A, KCNIP1, SUPT16H, ARF6, FOS, RHOBTB3, H3C2, EIF4G3, CMSS1, C1orf115, AKR1C4, RESP18, CTSD, MS4A8, POLE2, INHA, PLCG1, SLF1, CDCA4,
ESR1, TTF2, TRMT2A, MAPK12, ENAH, SRPK1, RASL11B, FKBP2, PLCB2, WIZ, PARD3B, CHAC2, RHOC, PSMC3IP, SASH3, PLCE1, CTTNBP2, DOK4, ARL5B, DDX41, RAB11B, CLPB, ARHGAP11A, MEGF8, CSNK2B,
DERL3, SKA2, TPTE2, SGK1, MAGI3, DNAJC27, GDF3, DCLK2, ATXN2, CLSPN, GRID2IP, CAMK1D, DUSP5, CKAP2L, RPS6KB1, MYSM1, SKP2, FAU, TUBGCP2, CCDC34, CDK15, GDF7, CDK18, PCP4, NAIP,
CDC6, GYS1, MGAM, RIT1, KDM6A, GAS2L1, SLC13A3, PIMREG, MYO19, STK31, INPP5D, WAS, HSP90AA1, EEF1A1, NIM1K, CKAP5, PHTF2, ARL1, HSPA8, DMXL1, NEURL1, XRCC3, MCM4, MID1, TTBK2,
ABCA1, RNASEH2B, NTS, PARPBP, CENPM, PAK1, SGK3, SAC3D1, PAIP1, CNOT1, KIF2C, PTPN6, ANKRD53, AGPAT5, LIG1, PAK4, MRAS, RPL23, GPN2, ABI2, CDC25B, YWHAG, ZNF367, PLCL2, TUBB4B,
GAGE13, PDSS1, SSX7, CENPQ, KDM6B, FZR1, PPIA, SLC37A2, UBE2W, SERPINE2, DSP, SGO2, SDHC, MYCT1, AJUBA, SLC7A11, BCAT1, NOL4, KIF22, PPP2R5A, SHC2, KCTD12, BRD4, ZNF146, DIAPH1,
UBE2L3, UBE2K, PALD1, BAZ1B, ACTL8, TAB1, GRK3, NAP1L1, AOC3, TP53RK, PASK, CARD10, RND3, ATM, CTNNB1, MAPK8IP2, STMN1, UCHL5, PLCD4, MOSPD3, CDC20, TK1, CDK8, ORC6, NCAPG,
CDK4, SLC2A2, UBE2A, ILF3, EGF, RFC2, INS, PDPK1, UHRF2, BRD2, GFI1B, WDR64, STMN4, PRDX4, SCN2A, SEMA3F, CHEK1, CDC25C, MAGEA12, CORO2B, INPP5K, NDC1, SLC37A1, TICRR, FKBP8,
ARL4A, TSSK4, PPRC1, LONRF2, PPP1CB, CDK2, RABL2A, GSK3A, DVL2, YBX1, GFM2, STKLD1, DMC1, WDR5, PARP1, ARL17B, TNKS2, PPP1CA, TJP3, TYR, FN1, RPL39L, REEP4, CT47A10, CDK14,
TESC, DPPA4, MXD3, MAP2K4, EPRS1, EXOSC1, RABGEF1, PAK3, SALL1, FANCI, LRRC40, CBLB, EDA, EFNB3, ANP32E, PKN3, ZNF717, RPL27A, SLC2A1, TRIM21, LRIG1, NEIL3, ANKRD30B, PSME3IP1, EFNA2,
CHEK2, FOXA3, RAN, DLG1, ALPL, ARL5C, EWSR1, KIF5A, RAD51, PTPN1, PTPN21, PPP5C, REM1, APC, FOXM1, KCNH8, KCNB1, C9orf40, TFRC, ANKRA2, E2F5, POC1A, VLDLR, PPM1B, UBE2E1,
MKI67, HELLS, SNRPA1, SYNJ1, CENPU, DLGAP5, H2AZ1, TRAIP, PTPN12, GRK4, DLG5, DSCAM, STAT1, SYNJ2BP, SH3PXD2B, POLR3K, ANKRD65, SUV39H2, MTOR, MIOS, GEM, TRIM59, MAK16, PTPN7, CT47A11,
H3C8, RHBDD1, CDK6, SAPCD2, GNAT2, AGFG1, DOK6, IRF1, SSRP1, KPNA2, BRIP1, CDH2, CNTNAP1, FAM185A, FRMPD2, MAST4, MAPKAPK3, DTYMK, POLA2, TOP3B, PLCB3, PRKG1, INHBB, XIAP, MRPL42,
DCK, E2F7, S100A2, SCN7A, ANKAR, OPALIN, PDZD7, KCNH4, CKS2, TBXAS1, ERP27, MAGEA11, PTPRA, GLDN, LRIT1, PDIA4, CIT, DUT, PDZD11, KLHL21, MSL1, MAGEA2B, FLT3, TNIP3, TBCE,
RIT2, MSH2, SMC4, POC1B, ASNS, HRAS, DUSP12, RALGPS2, RHOD, WDR38, ARL6, RGS16, GPSM2, ACAT2, BMP4, G2E3, H2AX, PLEK, GIT1, ADRA2A, NCS1, PPFIA1, RAD18, DLG4, PRIM2,
ZKSCAN7, MCM10, GRB2, MAP2K2, USP32, CT47A9, TRPA1, CTSV, SAMD5, PCNA, TSSK3, DBF4, PAK2, PI4KA, APOA1, RANGAP1, SCN10A, CD247, BRCA2, KIF20B, TOP2A, POLD1, SPEN, SPEG, SLC6A13,
RAD51AP1, PTPN3, PDK2, BUB1B, FAM174C, PCSK9, INPPL1, POLE, ARL13B, LGALS9B, RHOJ, KCNA4, GRK2, FBXO5, DUSP1, VAV3, GDF2, PRC1, PI4KB, SPAG9, KIF12, YWHAE, RPSA, SEMA3A, CETN3,
EYS, MTNR1A, HUNK, DCLK3, ARL8B, GFAP, DSN1, PTPRN, SIL1, PPP2R3A, FKBP1B, CAB39L, PRR11, BCL2L12, RASL12, SLC1A6, MIA2, PPP3CA, RGS17, SLC9A3, RACGAP1, ERBIN, INPP5J, RPS6KC1, DCUN1D2,
FOXD4, DYRK1A, OIP5, PTPRM, ESCO1, WHRN, NOTCH1, DSCC1, UCK2, PSRC1, TRIM62, PDIA3, ARMC3, RPL10, KNTC1, CENPBD1P, NPM1, CBL, RGL3, PTPN4, FASTKD4, ORC1, RHEBL1, PICK1, DDX1,
ANKDD1B, RGS8, ESPL1, YWHAQ, RIPK4, AOC1, NRCAM, SNRPB, RANBP2, PTPRQ, CDKN2B, GSTM3, BIRC2, FEN1, GRK6, DUSP9, NUP54, RRAD, ZWINT, AR, MOCOS, TUBB, RRM1, ARL5A, H3-5,
PTPRK, CT47A8, PARD6B, RFWD3, LRIT3, SMG1, CCT5, ANKLE1, PRKACG, CDT1, SAXO6, VPS35, MAPK7, ARAF, GDF5, PLCD3, NCAPH, PDIA6, NANP, RGS7, PTPRO, HMGCLL1, CACYBP, ANK3, SLC1A5,
GSTA3, BOLA2, HSPBP1, CDK7, CCNA1, SPAST, FKBP7, GINS1, AXIN1, GINS3, EIF2S2, PPP2R5C, NGF, UBE2U, SLC38A2, RGS10, ZFP64, ACER2, FKBP15, PTPRG, ILKAP, ROPN1, ARHGEF26, IGF2BP3, PP2D1,
MTHFD1, PYCR1, ATXN2L, KIF18A, MOSPD1, CTCFL, RPLP0, CSNK2A2, RHOT2, PGC, CENPL, EYA4, EFCAB11, EFNA1, TROAP, MSTN, YWHAZ, LRRC15, FRAT1, SEC23A, ELAVL1, PPIL1, CENPP, SAE1, MAGEA2,
KIF7, ABCC2, ITIH5, SLC33A1, STXBP6, SLC7A3, RASL11A, PRIM1, PTPRE, SSX2, PTPRS, PPM1G, KALRN, TRIM24, NUF2, MID2, WDHD1, PTPN14, ENO1, GCSH, ARL8A, MAP2K1, MAPK4, FIGNL1, FBXO22,
MRPL13, KIF16B, PXN, DARS2, SUV39H1, DHFR, NGEF, PIK3C2B, DPM1, ARF3, TNFSF13B, SLC11A1, ANKRD44, FIRRM, CSE1L, GDF1, BMP7, CCT6A, GMNN, UBE2D2, VPREB1, RTP3, ARF1, RNASEL, ARNT,
AGAP10P, STRN3, NME1, DNAJB13, ANAPC7, ZFYVE26, DHX9, OCRL, PPP1CC, SETX, UBE2O, RDH13, SCN5A, RRM2, DSTN, RND1, H2AC13, PAGE4, UBE2D1, HOGA1, PPAT, NUMB, RSL1D1, NUMBL, RAC1,
TIMP1, MCM7, INCENP, CDKN2C, ANKRD17, MAP2K5, UBE2R2, NEK1, CENPW, GYG2, TSSK6, FKBP1C, UGT2B15, PPP3CB, RPL15, TERT, SPTSSB, CD4, MAPK8, PDZK1, CT83, FANCA, RPS6KA1, EXO1, FDPS,
DICER1, BORA, IGF2, DNAJC9, ABR, LHX2, BIRC7, RGS5, CENPF, FKBP14, AUNIP, ERBB2, CRYAA, CYP26A1, MB, GRK1, AURKC, FOXA1, DTL, NCBP1, FLII, PIDD1, PIK3C2A, IL16, RGS6,
GPN3, PLA2G4A, DEPDC1, SET, PARD6G, SNRPB2, DIAPH3, VRK1, CDKN1A, ERCC6L, RALA, EIF2AK4, RHOU, PTEN, TNK2, SPCS3, RAG1, ALG2, CHFR, UAP1L1, BRIX1, RAB12, EXOSC8, PIK3C3, RAP2B,
DCLK1, MAD2L1, HINT1, SHMT2, GSK3B, SLIT2, PPP2CB, DNA2, SOX2, HAS1, STAT3, TAMALIN, SKP1, BIRC5, MYBBP1A, ANAPC11, ZNF165, AHCY, SYMPK, CERS1, A1BG-AS1, RHOQ, GRAP2, SMARCC1, PPEF1,
CTPS1, SFRP4, CYTIP, LARS1, RGS12, VAX2, HMGB1, PTPRB, SAAL1, BARD1, LLGL1, CYCS, CLIC1, CDC7, UBE2E2, H4C9, SPNS2, KCNQ3, IGHV3-11, BUB1, GUK1, ANK2, CHAF1B, LOX, CDK3,
MAGEA4, FAM111B, LRR1, ECT2, A4GALT, ERMAP, SQLE, IP6K3, CDCA5, PTPN13, RPS6KA2, LRRC59, SMAD4, CENPK, NEMP1, CAMK2N2, ARL3, INPP5B, CREB1, CENPH, RUVBL1, BUB1B-PAK6, BCR, PRAME, ABCE1,
TRIP13, UBA2, RASGRP1, NDC80, FKBP11, ALG1L1P, PPIH, GNG8, RFESD, ROMO1, H3C13, PPP6C, E2F1, PARD3, SERINC5, TXNDC9, GMPS, DDX39A, DNAJC10, IRF2, FMN1, TOP3A, GART, TFAM, JUN,
ANKDD1A, PTPN18, PPT1, MCM5, CT47A4, DSCAML1, STC1, STXBP5L, ARHGAP19, FKBP10, BLM, RAB4B, VEPH1, BMP5, KIF4A, RAB42, SLBP, DEPDC1B, MAF, EQTN, FOLR1, AFP, PMP2, TRIB2, SRC,
PDLIM2, DIRAS2, GRAPL, BMP10, CTSS, TUBG1, MTHFD1L, RCC2, MAPK15, SNRPE, GDF6, RGS2, HSPA5, LEF1, SKA3, GRK5, ASF1B, LYAR, BRDT, KIF27, SLC37A4, ANK1, CALM1, CSNK1E, ATRX,
DVL3, CCNA2, SHANK1, IGDCC3, ZFYVE19, MCM2, CEP55, SHCBP1, GRIP2, FKBP1A, RAD51B, PTPN2, RASL10B, LEFTY2, DKK1, SLC33A2, ARL10, TSSK2, CCND1, MYBL2, DOK3, TRIM47, PLCD1, OTP, SNRPF,
PLCL1, ZNF479, ATR, TIA1, NLK, RAB25, TEN1-CDK3, SLC4A2, ZFAND4, FBL, PPM1K, EFNB2, ATP5MK, RAD51C, ARL9, HIRIP3, GGH, RPS6KA3, XPO1, RDM1, CHAF1A, PHLPP2, SASS6, TMC7, ARF4,
RPS6KB2, BMP2, CDCA3, KPNA1, TXK, TAF7, SLC35D4, PPEF2, CT55, MANF, HYLS1, NCAPD3, ANKHD1, RFX2, CDKN2A, PLCH2, PTPN23, IRS4, EIF2AK2, PRKDC, CORO1B, YARS2, MAPK13, ARNT2, LNX2,
XAGE1B, CEP152, CAMK1, RASL10A, CCT4, CCDC43, UCK1, TNF, CBX2, BDNF, KCNQ2, RGS20, PTK2B, NMU, CDK17, CENPI, FKBP3, PSMA3, MYBL1, NHERF1, SLC26A2, PTPRJ, FMNL1, PTTG2, PPP2R5D,
RAD51D, RGS14, CEACAM16, VAPB, BOLA2B, PSMG1, GRIP1, GRK7, PIGA, SOS2, TGFB1, CT47A3, KIF15, VAPA, FOLR3, HSP90AB1, RNFT2, XAGE1A, LRFN2, IL6, EARS2, TEDC2, EIF2AK3, ADCY10, KIFC3,
CPQ, CLIC4, NTF4, SPDL1, DERL2, MED15, KIF20A, ARL4D, ZNF526, PIK3R1, GATA4, H3C10, KIF4B, ZBTB25, TRIP10, MIB2, TRIM46, ALG1L2, KCNS3, ANKRD60, MPDZ, MCM8, RABL2B, NUP107, KPNA7,
HACE1, CKAP2, SIRAL2, RERG, PSAT1, RUMY4, TNS1, UBE2D3, DVL1, PPP3R1, INTS13, PDP1, ARHGAP27, SNRPG, OS9, AURKB, GATA1, BTG3, SYNJ2, RAB2A, UBE2L6, HDAC1, SMC3, RHOT1, HELZ2,
ATAD5, SAMSN1, RPS4X, MIS18BP1, ARL14, RECQL4, PTPRR, SASH1, CDCA7L, CBX3, TONSL, PLK2, CPLANE2, RGS11, BMP8A, TGFB2, CFL1, TIGD6, EFNA4, NCAPG2, MINDY4, IQGAP3, EIF4G1, SLC67A1, CCNE1,
PRKCH, FJX1, SLC44A1, WDR12, RPA3, CDH1, RUMY3, MTFR2, RASGRF1, CFL2, BIRC8, BMP6

Kinase: PBK (PDZ binding kinase)
